Organism: Mus musculus
Source: Enrichr library MGI Mammalian Phenotype 2017
Set type: genes associated with a phenotype

Genes (46):
- Ccr2 (C-C motif chemokine receptor 2)
- Tespa1 (thymocyte expressed, positive selection associated 1)
- Tnfsf11 (tumor necrosis factor (ligand) superfamily, member 11)
- Dbnl (drebrin-like)
- Nfkb1 (nuclear factor of kappa light polypeptide gene enhancer in B cells 1, p105)
- Arhgef6 (Rac/Cdc42 guanine nucleotide exchange factor 6)
- Fcer1g (Fc receptor, IgE, high affinity I, gamma polypeptide)
- Prkd2 (protein kinase D2)
- Hivep3 (human immunodeficiency virus type I enhancer binding protein 3)
- Col10a1 (collagen, type X, alpha 1)
- Lcp2 (lymphocyte cytosolic protein 2)
- Fyb1 (FYN binding protein 1)
- Mgat5 (mannoside acetylglucosaminyltransferase 5)
- Nme2 (NME/NM23 nucleoside diphosphate kinase 2)
- Coro1a (coronin, actin binding protein 1A)
- Hrh1 (histamine receptor H1)
- Ccl5 (C-C motif chemokine ligand 5)
- Pou2af1 (POU domain, class 2, associating factor 1)
- Fas (Fas cell surface death receptor)
- Il1b (interleukin 1 beta)
- Zap70 (zeta-chain (TCR) associated protein kinase)
- Tnfrsf1b (tumor necrosis factor receptor superfamily, member 1b)
- Cadm1 (cell adhesion molecule 1)
- Pik3cg (phosphatidylinositol-4,5-bisphosphate 3-kinase catalytic subunit gamma)
- Vav1 (vav guanine nucleotide exchange factor 1)
- Malt1 (MALT1 paracaspase)
- Aire (autoimmune regulator)
- Bcl2l1 (BCL2-like 1)
- Cacnb4 (calcium channel, voltage-dependent, beta 4 subunit)
- Tnfsf4 (tumor necrosis factor (ligand) superfamily, member 4)
- Cd1d1 (CD1d1 antigen)
- Fyn (Fyn proto-oncogene, Src family tyrosine kinase)
- Bhlhe40 (basic helix-loop-helix family, member e40)
- Il2rg (interleukin 2 receptor, gamma chain)
- Orai1 (ORAI calcium release-activated calcium modulator 1)
- Rasgrf2 (RAS protein-specific guanine nucleotide-releasing factor 2)
- Map4k3 (mitogen-activated protein kinase kinase kinase kinase 3)
- Prkcq (protein kinase C, theta)
- Gadd45b (growth arrest and DNA-damage-inducible 45 beta)
- Ahnak (AHNAK nucleoprotein)
- Rap1a (Rap1a member of RAS oncogene family)
- Tnfrsf9 (tumor necrosis factor receptor superfamily, member 9)
- Cd74 (CD74 antigen (invariant polypeptide of major histocompatibility complex, class II antigen-associated))
- Sash3 (SAM and SH3 domain containing 3)
- Nedd4 (neural precursor cell expressed, developmentally down-regulated 4)
- Bhlhe41 (basic helix-loop-helix family, member e41)

Gene list: MP:0008688 decreased interleukin-2 secretion
